GO term: cellular response to muramyl dipeptide
Species: Macaca mulatta
Database: Gene Ontology annotations
Description: Any process that results in a change in state or activity of a cell (in terms of movement, secretion, enzyme production, gene expression, etc.) as a result of a muramyl dipeptide stimulus. Muramyl dipeptide is derived from peptidoglycan.
Identifier: GO:0071225
Parent terms: is a response to muramyl dipeptide; is a cellular response to nitrogen compound; is a cellular response to oxygen-containing compound
Aspect: biological process
Evidence codes: IEA electronic annotation

Genes annotated directly: involved in, IEA (10):
TRIM41 NOD2 LDOC1 CHMP5 PTPN22 RIPK2 VIM IRF5 ARHGEF2 NOD1
